Organism: Mus musculus
Source: miEAA, miRTarBase mature

microRNAs (5):
- mmu-miR-149-5p
- mmu-miR-301b-3p
- mmu-miR-3097-5p
- mmu-miR-324-3p
- mmu-miR-875-3p

microRNA set: Zkscan8
